Organism: Canis lupus familiaris
Source: Gene Ontology annotations
Aspect: molecular function
Evidence codes: IEA electronic annotation

Genes annotated directly (2):
- GAL: enables, IEA
- LOC119868797: enables, IEA

GO term: galanin receptor binding
Binding to a galanin receptor.
Identifier: GO:0031763
Parent terms: is a neuropeptide receptor binding
Child terms with annotated genes: type 1 galanin receptor binding (1); type 2 galanin receptor binding (1); type 3 galanin receptor binding (1)
